HOTAIRM1 (Homo sapiens): relations recorded in curated interaction databases

HOTAIRM1 interacts with HNRNPH1 (BioGRID) [PMID 26760575]; RIGI (BioGRID) [PMID 32513696]; YAP1 (BioGRID) [PMID 31619268].